ZBTB1
Homo sapiens, miEAA, NPInter mature

microRNAs (31):
hsa-miR-376c-3p hsa-miR-3163 hsa-miR-380-3p hsa-miR-548x-3p hsa-miR-589-3p hsa-miR-4314 hsa-miR-10a-3p hsa-miR-573 hsa-miR-3148 hsa-miR-33a-3p hsa-miR-548g-3p hsa-miR-27b-3p hsa-miR-15b-3p hsa-miR-302a-3p hsa-miR-4282 hsa-miR-376a-3p hsa-miR-4307 hsa-miR-452-3p hsa-miR-504-5p hsa-miR-302b-3p hsa-miR-513a-3p hsa-miR-27a-3p hsa-miR-561-3p hsa-miR-188-3p hsa-miR-10b-3p
hsa-miR-629-3p hsa-miR-302d-3p hsa-miR-192-3p hsa-miR-376b-3p hsa-miR-633 hsa-miR-592
